GO term: sulfite reductase (ferredoxin) activity
Species: Arabidopsis thaliana
Database: Gene Ontology annotations
Description: Catalysis of the reaction: hydrogen sulfide + 3 oxidized ferredoxin + 3 H2O = sulfite + 3 reduced ferredoxin.
Identifier: GO:0050311
Synonyms: sulphite reductase (ferredoxin) activity
Parent terms: is a oxidoreductase activity, acting on a sulfur group of donors, iron-sulfur protein as acceptor
Aspect: molecular function
Evidence codes: IBA biological aspect of ancestor; IDA direct assay; IEA electronic annotation; IMP mutant phenotype

Genes annotated directly (1):
- SIR (sulfite reductase): enables, IMP PMID:20424176; IDA PMID:23221833; IMP PMID:23221833; IEA; 1 more
